GO term: phosphatidylinositol 3-kinase regulatory subunit binding
Species: Rattus norvegicus
Database: Gene Ontology annotations
Description: Binding to a regulatory subunit of phosphatidylinositol 3-kinase. The regulatory subunit associates with the catalytic subunit to regulate both its activity and subcellular location.
Identifier: GO:0036312
Synonyms: PI3K regulatory subunit binding
Parent terms: is a phosphatidylinositol 3-kinase binding
Aspect: molecular function
Evidence codes: IBA biological aspect of ancestor; IDA direct assay; IEA electronic annotation; IPI physical interaction; ISO sequence orthology; ISS sequence or structural similarity

Genes annotated directly (9):
- Cbl (Cbl proto-oncogene): enables, IDA PMID:18773943; IDA PMID:9259313
- Dab2ip (DAB2 interacting protein): enables, ISS; ISO
- Dnm2 (dynamin 2): enables, IDA PMID:12205083
- Esr1 (estrogen receptor 1): enables, IPI with Pik3r1 PMID:16971528
- Fbxl2 (F-box and leucine-rich repeat protein 2): enables, IEA; ISO
- Pik3ap1 (phosphoinositide-3-kinase adaptor protein 1): enables, IBA; IEA; ISO
- Ptpn13 (protein tyrosine phosphatase, non-receptor type 13): enables, IBA; IEA; ISO
- Sack1a (scaffolding CK1 anchoring protein A): enables, IEA; ISO
- Sack1b (scaffolding CK1 anchoring protein B): enables, IEA; ISO

Genes annotated directly: enables, ISO (6):
Pik3r1, Xbp1, Cd2ap, Pik3r2, Foxm1, Nlrc3
